Organism: Homo sapiens
Source: Enrichr library Rummagene signatures
Set type: gene sets mined from supplementary tables of open-access papers
Resource: https://rummagene.com/

Labelled up (139):
- ADM (adrenomedullin)
- ALAS2 (5'-aminolevulinate synthase 2)
- ANGPTL4 (angiopoietin like 4)
- APOB (apolipoprotein B)
- ATF4 (activating transcription factor 4)
- B4GALT5 (beta-1,4-galactosyltransferase 5)
- BAG3 (BAG cochaperone 3)
- BAMBI (BMP and activin membrane bound inhibitor)
- BCL3 (BCL3 transcription coactivator)
- BIRC3 (baculoviral IAP repeat containing 3)
- BTG2 (BTG anti-proliferation factor 2)
- CARS1 (cysteinyl-tRNA synthetase 1)
- CCL20 (C-C motif chemokine ligand 20)
- CCL4 (C-C motif chemokine ligand 4)
- CCL4L1 (C-C motif chemokine ligand 4 like 1)
- CCL4L2 (C-C motif chemokine ligand 4 like 2)
- CCL7 (C-C motif chemokine ligand 7)
- CCN1 (cellular communication network factor 1)
- CCN2 (cellular communication network factor 2)
- CD14 (CD14 molecule)
- CD55 (CD55 molecule (Cromer blood group))
- CDC25B (cell division cycle 25B)
- CDKN1A (cyclin dependent kinase inhibitor 1A)
- CEBPB (CCAAT enhancer binding protein beta)
- CHI3L1 (chitinase 3 like 1)
- CLU (clusterin)
- CSF1 (colony stimulating factor 1)
- CSF3R (colony stimulating factor 3 receptor)
- CXCL1 (C-X-C motif chemokine ligand 1)
- CXCL10 (C-X-C motif chemokine ligand 10)
- CXCL2 (C-X-C motif chemokine ligand 2)
- CXCL3 (C-X-C motif chemokine ligand 3)
- CYP1A1 (cytochrome P450 family 1 subfamily A member 1)
- DDIT3 (DNA damage inducible transcript 3)
- DIO3 (iodothyronine deiodinase 3)
- DKK1 (dickkopf Wnt signaling pathway inhibitor 1)
- DLL1 (delta like canonical Notch ligand 1)
- DNAJB9 (DnaJ heat shock protein family (Hsp40) member B9)
- DUSP1 (dual specificity phosphatase 1)
- DUSP6 (dual specificity phosphatase 6)
- EBI3 (Epstein-Barr virus induced 3)
- EDN1 (endothelin 1)
- EGR1 (early growth response 1)
- EGR2 (early growth response 2)
- ELF3 (E74 like ETS transcription factor 3)
- EMP1 (epithelial membrane protein 1)
- ENC1 (ectodermal-neural cortex 1)
- EPHA2 (EPH receptor A2)
- ETS2 (ETS proto-oncogene 2, transcription factor)
- F3 (coagulation factor III, tissue factor)
- FBLIM1 (filamin binding LIM protein 1)
- FGL2 (fibrinogen like 2)
- FKBP4 (FKBP prolyl isomerase 4)
- FOS (Fos proto-oncogene, AP-1 transcription factor subunit)
- FOSL1 (FOS like 1, AP-1 transcription factor subunit)
- GADD45A (growth arrest and DNA damage inducible alpha)
- GADD45B (growth arrest and DNA damage inducible beta)
- GDF15 (growth differentiation factor 15)
- GPRC5A (G protein-coupled receptor class C group 5 member A)
- HBB (hemoglobin subunit beta)
- HBD (hemoglobin subunit delta)
- HBEGF (heparin binding EGF like growth factor)
- HK2 (hexokinase 2)
- HMOX1 (heme oxygenase 1)
- HMX2 (H6 family homeobox 2)
- HSP90AA1 (heat shock protein 90 alpha family class A member 1)
- HSP90AA4P (heat shock protein 90 alpha family class A member 4, pseudogene)
- HSPA5 (heat shock protein family A (Hsp70) member 5)
- HSPB1 (heat shock protein family B (small) member 1)
- ICAM1 (intercellular adhesion molecule 1)
- IER3 (immediate early response 3)
- IGFBP1 (insulin like growth factor binding protein 1)
- IL12RB1 (interleukin 12 receptor subunit beta 1)
- IL1R1 (interleukin 1 receptor type 1)
- IL1R2 (interleukin 1 receptor type 2)
- IL1RN (interleukin 1 receptor antagonist)
- IL24 (interleukin 24)
- IL6 (interleukin 6)
- INHBA (inhibin subunit beta A)
- INHBB (inhibin subunit beta B)
- IRF1 (interferon regulatory factor 1)
- ITGA5 (integrin subunit alpha 5)
- JUN (Jun proto-oncogene, AP-1 transcription factor subunit)
- JUNB (JunB proto-oncogene, AP-1 transcription factor subunit)
- KLF4 (KLF transcription factor 4)
- KRT17 (keratin 17)
- LAMC2 (laminin subunit gamma 2)
- LDLR (low density lipoprotein receptor)
- LMNA (lamin A/C)
- LOX (lysyl oxidase)
- MAP3K6 (mitogen-activated protein kinase kinase kinase 6)
- MCAM (melanoma cell adhesion molecule)
- MMP12 (matrix metallopeptidase 12)
- MMP3 (matrix metallopeptidase 3)
- MMP8 (matrix metallopeptidase 8)
- NOCT (nocturnin)
- NPPC (natriuretic peptide C)
- NPY (neuropeptide Y)
- NR1D1 (nuclear receptor subfamily 1 group D member 1)
- NR4A1 (nuclear receptor subfamily 4 group A member 1)
- NRARP (NOTCH regulated ankyrin repeat protein)
- PDE4B (phosphodiesterase 4B)
- PDK4 (pyruvate dehydrogenase kinase 4)
- PF4 (platelet factor 4)
- PF4V1 (platelet factor 4 variant 1)
- PFKFB3 (6-phosphofructo-2-kinase/fructose-2,6-biphosphatase 3)
- PHLDA1 (pleckstrin homology like domain family A member 1)
- PIM1 (Pim-1 proto-oncogene, serine/threonine kinase)
- PLA2G2A (phospholipase A2 group IIA)
- PLAUR (plasminogen activator, urokinase receptor)
- PPP1R15A (protein phosphatase 1 regulatory subunit 15A)
- PTX3 (pentraxin 3)
- RGS16 (regulator of G protein signaling 16)
- RGS2 (regulator of G protein signaling 2)
- RHOB (ras homolog family member B)
- RUNX1 (RUNX family transcription factor 1)
- S100A10 (S100 calcium binding protein A10)
- S100A9 (S100 calcium binding protein A9)
- SAT1 (spermidine/spermine N1-acetyltransferase 1)
- SERPINE1 (serpin family E member 1)
- SERPINH1 (serpin family H member 1)
- SIM2 (SIM bHLH transcription factor 2)
- SLC1A5 (solute carrier family 1 member 5)
- SLC20A1 (solute carrier family 20 member 1)
- SOCS3 (suppressor of cytokine signaling 3)
- SPHK1 (sphingosine kinase 1)
- SPRY2 (sprouty RTK signaling antagonist 2)
- TFPI2 (tissue factor pathway inhibitor 2)
- TGM1 (transglutaminase 1)
- THBD (thrombomodulin)
- TIMP1 (TIMP metallopeptidase inhibitor 1)
- TPM1 (tropomyosin 1)
- TXNRD1 (thioredoxin reductase 1)
- UGCG (UDP-glucose ceramide glucosyltransferase)
- UGT8 (UDP glycosyltransferase 8)
- UPP1 (uridine phosphorylase 1)
- VGF (VGF nerve growth factor inducible)
- YBX3 (Y-box binding protein 3)
- ZFP36 (ZFP36 zinc finger CCCH-type)

Gene set: PMC4430309-pone.0126622.s006.xlsx-TF-None-3H-UP Genes
Study: PMC4430309
